Disease: Recurrent pterygium
Species: Homo sapiens
Database: DisGeNET, all sources
UMLS: C0155158
Class: Disease or Syndrome

Score below 0.1, mostly text-mined (7):
TP53 ALDH3A1 PDIA3 S100A7 PRDX2 VEGFA SEMA7A
